Organism: Homo sapiens
Source: Harmonizome dataset Pathway Commons Protein-Protein Interactions
Set type: interacting protein
Association: protein-protein associations from low-throughput or high-throughput protein-protein interaction data
Measurement: association by data aggregation

Genes (4):
GLUL, ORM2, SERINC1, SMYD3

Gene list: CYP39A1
cytochrome P450, family 39, subfamily A, polypeptide 1. This gene encodes a member of the cytochrome P450 superfamily of enzymes. The cytochrome P450 proteins are monooxygenases which catalyze many reactions involved in drug metabolism and synthesis of cholesterol, steroids and other lipids. This endoplasmic reticulum protein is involved in the conversion of cholesterol to bile acids. Its substrates include the oxysterols 25-hydroxycholesterol, 27-hydroxycholesterol and 24-hydroxycholesterol. Alternate splicing results in multiple transcript variants. [provided by RefSeq, Jul 2013] (NCBI Entrez Gene Database, 51302)
Link: http://www.ncbi.nlm.nih.gov/gene/51302
